4-amino-5-hydroxymethyl-2-methylpyrimidine phosphate synthase activity from histidine and PLP
Schizosaccharomyces pombe, Gene Ontology annotations

Catalysis of the reaction: 2 Fe(3+) + 4 H2O + L-histidyl-[4-amino-5-hydroxymethyl-2-methylpyrimidine phosphate synthase] + N(6)-(pyridoxal phosphate)-L-lysyl-[4-amino-5-hydroxymethyl-2-methylpyrimidine phosphate synthase] = (2S)-2-amino-5-hydroxy-4-oxopentanoyl-[4-amino-5-hydroxymethyl-2-methylpyrimidine phosphate synthase] + 3-oxopropanoate + 4-amino-2-methyl-5-(phosphooxymethyl)pyrimidine + 2 Fe(2+) + 2 H+ + L-lysyl-[4-amino-5-hydroxymethyl-2-methylpyrimidine phosphate synthase].

Identifier: GO:0106344
Parent terms: is a transferase activity
Aspect: molecular function
Evidence codes: ISS sequence or structural similarity

Genes annotated directly (1):
- nmt1 (4-amino-5-hydroxymethyl-2-methylpyrimidine phosphate synthase Nmt1): enables, ISS
